Fnr+IHF+gcvB iModulon
Escherichia coli K-12 MG1655, iModulonDB, dataset precise815

Regulator: Fnr and IHF and gcvB
Category: Carbon Metabolism
Overlap with the known regulon: precision 62%, recall 83%
Method: independent component analysis of an RNA expression compendium
Expression variance explained: 0.23%

Member genes:
- dadA (b1189): D-amino acid dehydrogenase [Amino acid transport and metabolism]
- dadX (b1190): alanine racemase 2 [Amino acid transport and metabolism]
- sstT (b3089): serine/threonine:Na(+) symporter [Amino acid transport and metabolism]
- dppF (b3540): dipeptide ABC transporter ATP binding subunit DppF [Inorganic ion transport and metabolism]
- dppD (b3541): dipeptide ABC transporter ATP binding subunit DppD [Amino acid transport and metabolism]
- dppC (b3542): dipeptide ABC transporter membrane subunit DppC [Amino acid transport and metabolism]
- dppB (b3543): dipeptide ABC transporter membrane subunit DppB [Amino acid transport and metabolism]
- dppA (b3544): dipeptide ABC transporter periplasmic binding protein [Amino acid transport and metabolism]
